Organism: Bos taurus
Source: Gene Ontology annotations
Aspect: biological process
Evidence codes: IEA electronic annotation

Genes annotated directly (1):
- ELAVL1 (ELAV like RNA binding protein 1): involved in, IEA

GO term: lncRNA-mediated post-transcriptional gene silencing
A post-transcriptional gene silencing pathway in which regulatory long noncoding RNAs (lncRNAs) elicit silencing of specific target genes, often miRNAs or mRNAs.
Identifier: GO:0000512
Parent terms: is a regulatory ncRNA-mediated post-transcriptional gene silencing
